Set: NB-4
Species: Homo sapiens
Database: Harmonizome dataset COSMIC Cell Line Gene Mutation Profiles
Set type: cell line
Association: gene-cell line associations by mutation of gene in cell line
Measurement: gene mutation by data aggregation

Genes (331):
ABCA5, ABHD12, ACP4, ACVR1C, ACY3, ADAMTS18, ADAMTS20, ADH4, ADHFE1, ADNP2, AFF2, AFTPH, ALDH2, AOC2, AP1S2, APLP2, ARHGEF25, ARHGEF37, ARID4A, ASH1L, ASXL2, ASXL3, ATP6V1B2, ATP8B2, ATRIP,
AXDND1, BAIAP3, BAZ1B, BHMT, BMPER, BRINP3, CABS1, CACNB4, CAPN5, CCDC191, CCDC39, CCDC40, CCDC66, CDH11, CDH22, CENPL, CEP126, CEP192, CER1, CFAP73, CHEK1, CHGB, CHL1, CHPF2, CHRM3,
CHRNA7, CHST12, CITED1, CLEC14A, CMAS, CNDP2, CNKSR1, CNTD1, COL19A1, COL20A1, COL21A1, COX4I1, CPA1, CSPG4, CX3CL1, DACT1, DDX3X, DDX60, DGKE, DGKI, DIAPH1, DLG2, DSE, DSG2, DST,
DTX2, DZIP1, ECHDC2, EIF3J, ENTPD1, EOGT, EPS8L1, ERICH1, EXOSC10, FANCD2, FAT2, FAT3, FCGBP, FCRL5, FGGY, FHIP1B, FKBP3, FUT6, GALNT8, GNAI2, GP5, GPC4, GPR179, GRAMD1C, GRM1,
H3C8, H4C6, H6PD, HEATR1, HHAT, HUNK, IFT122, IFT172, IGSF3, IL33R, IL4I1, IRF2, ITM2C, KAT6A, KCNB2, KCNT1, KIAA0586, KIDINS220, KIF26A, KIFBP, KIR3DL2, KLHDC7A, KLHL27, KLK12, KPNA7,
KRAS, KRT28, KRT33A, KRT74, KRTAP10-12, KRTAP4-6, KTN1, LARS1, LCMT2, LEPR, LHX6, LIMCH1, LMBR1, LONRF2, LOXL2, LRIG2, LRRC40, LRRC75A, LYPD6B, MAB21L3, MAD1L1, MAGEC2, MAMDC2, MAOA, MAP3K3,
MAPK3, MCM3AP, MDC1, MDN1, MEOX2, MIEF2, MIPEP, MMRN1, MOB2, MOCOS, MOGS, MTHFSD, MTNR1A, MTR, MUC4, MUC5AC, MUC5B, MX1, MYH7, MYO1D, NCKAP5, NEB, NLRC5, NOS3, NPAS3,
NRCAM, NUDT2, NUMA1, NWD2, ODC1, OGDH, OR14C36, OR1S1, OR2A14, OR4A16, OR5D16, PAK4, PARP4, PBXIP1, PCDH15, PCDH18, PCDHA6, PCDHB13, PCSK1, PDE4DIP, PDHA2, PHACTR1, PHC1P1, PHLDB1, PHTF1,
PIGO, PITPNB, PKHD1, PLCXD3, PMF1, PNMA8A, POC1A, POLD2, POLR3A, POU4F3, PPRC1, PPT2, PRB2, PRDM15, PRDM5, PREP, PRLHR, PRSS38, PSMD9, PTPRJ, PTPRM, PTPRR, PTPRZ1, PUM3, PYCR1,
RAB40B, RAB5C, RABGAP1L, RAD51D, RBBP8, RBM15, RBM44, RBMS1, REV1, RFFL, RFT1, RGPD3, RHO, RHOBTB2, RHOXF1, ROS1, RPL14, RTTN, RUNX1T1, RUNX3, RUSC2, RXFP4, RYR1, SAMD9, SCN9A,
SEC61B, SELL, SERINC1, SETD2, SH3D19, SI, SIGLEC11, SLC12A8, SLC26A10P, SLC26A8, SLC27A1, SLC2A10, SLC34A2, SLC61A1, SLC8A3, SLF1, SMOX, SMTNL2, SOX30, SPAG17, SPAG9, SPRED1, SPRED2, SPRY4, SPTBN4,
SRGAP2, ST7L, STARD9, STX3, SULT1E1, SUSD6, SYNE1, SYNPO2L, SYT14, TAAR6, TAB3, TACC2, TAS2R30, TAS2R46, TBC1D8B, TBC1D9B, TDRD1, TEK, TEP1, TMEM120B, TMEM131L, TOGARAM2, TP53, TPR, TRIM42,
TRIM51, TRIM55, TRIM66, TRIM71, TRMT9B, TRPM3, TSPAN31, TTC13, TTN, UBQLN3, UIMC1, VAT1L, VWF, WDR27, WDR59, WDSUB1, WHR1, XKR3, YAP1, ZDHHC11, ZFP36L1, ZFPM1, ZKSCAN5, ZNF233, ZNF407,
ZNF441, ZNF519, ZNF532, ZNF746, ZNF804A, ZNF83
